Gene list: RACK1
Species: Homo sapiens
Database: Enrichr library huMAP
Set type: proteins that physically interact with the named protein or belong to its complex
Resource: http://proteincomplexes.org/

Genes (53):
EEF1A1, EEF2, EIF2S1, EIF3B, FAU, G3BP1, G3BP2, LARP4, LARP4B, MPG, RPL10, RPL10A, RPL11, RPL12, RPL13, RPL14, RPL15, RPL18, RPL21, RPL22, RPL23, RPL23A, RPL24, RPL27, RPL27A,
RPL3, RPL30, RPL35, RPL36, RPL6, RPL7, RPL7A, RPL9, RPLP0, RPS12, RPS13, RPS14, RPS15A, RPS20, RPS23, RPS25, RPS27A, RPS3, RPS3A, RPS4X, RPS5, RPS7, RPS8, RPS9, RPSA,
SND1, SRP14, WIPI1
